GO term: intercellular transport
Species: Drosophila melanogaster
Database: Gene Ontology annotations
Description: The movement of substances between cells.
Identifier: GO:0010496
Parent terms: is a transport
Child terms with annotated genes: vesicle-mediated intercellular transport (1)
Aspect: biological process
Evidence codes: IDA direct assay; IEA electronic annotation; ISS sequence or structural similarity

Genes annotated directly (3):
- Inx2 (Innexin 2): involved in, IDA PMID:10888681
- Inx3 (Innexin 3): involved in, IDA PMID:10888681
- Nup160 (Nucleoporin 160kD): involved in, IEA

Genes annotated directly: involved in, ISS (6):
- Inx5 (Innexin 5)
- Inx6 (Innexin 6)
- Inx7 (Innexin 7)
- ogre (optic ganglion reduced)
- shakB (shaking B)
- zpg (zero population growth)

Further genes annotated to more specific terms (1):
Arc1
